vertebrate eye-specific patterning
Sus scrofa, Gene Ontology annotations

Early postnatal vertebrate developmental process, during which axons of retinal ganglion cells (RGCs), transmitting overlapping inputs from both eyes, segregate into distinct eye-specific non-overlapping regions in the dorsal lateral geniculate nucleus (dLGN) of the thalamus.

Identifier: GO:0150064
Synonyms: vertebrate eye-specific segregation
Parent terms: is a regionalization; part of central nervous system development; part of visual system development
Aspect: biological process
Evidence codes: IEA electronic annotation

Genes annotated directly (2):
- C1QA (complement C1q A chain): involved in, IEA
- C3 (complement C3): involved in, IEA
